Disease: Intestinal Cancer
Species: Homo sapiens
Database: DisGeNET, all sources
UMLS: C0346627
Class: Neoplastic Process

Score 0.3 or more (12):
APC, CTNNB1, BAX, CDKN1A, BCL2, CDKN1B, KCNQ1, MUC2, PRKCA, PRKCD, XPA, NR1H4

Score below 0.1, mostly text-mined (77):
- NHS (NHS actin remodeling regulator)
- ERBB2 (erb-b2 receptor tyrosine kinase 2)
- TP53 (tumor protein p53)
- CFTR (CF transmembrane conductance regulator)
- NR5A2 (nuclear receptor subfamily 5 group A member 2)
- GPX1 (glutathione peroxidase 1)
- GPX2 (glutathione peroxidase 2)
- PTGS2 (prostaglandin-endoperoxide synthase 2)
- LGR5 (leucine rich repeat containing G protein-coupled receptor 5)
- DCLK1 (doublecortin like kinase 1)
- RSPO3 (R-spondin 3)
- BOK (BCL2 family apoptosis regulator BOK)
- BRAF (B-Raf proto-oncogene, serine/threonine kinase)
- CCK (cholecystokinin)
- CCKBR (cholecystokinin B receptor)
- CDX2 (caudal type homeobox 2)
- CCR7 (C-C motif chemokine receptor 7)
- CRYGD (crystallin gamma D)
- CTNND1 (catenin delta 1)
- GSDME (gasdermin E)
- SLC26A3 (solute carrier family 26 member 3)
- EGFR (epidermal growth factor receptor)
- FOXM1 (forkhead box M1)
- GAST (gastrin)
- GCG (glucagon)
- GUCA2A (guanylate cyclase activator 2A)
- HMGA1 (high mobility group AT-hook 1)
- KRAS (KRas proto-oncogene, GTPase)
- KRT15 (keratin 15)
- SMAD4 (SMAD family member 4)
- MET (MET proto-oncogene, receptor tyrosine kinase)
- MLH1 (mutL homolog 1)
- MMP9 (matrix metallopeptidase 9)
- MSI1 (musashi RNA binding protein 1)
- MT-CO2 (mitochondrially encoded cytochrome c oxidase II)
- MYC (MYC proto-oncogene, bHLH transcription factor)
- P2RX5 (purinergic receptor P2X 5)
- PRDX1 (peroxiredoxin 1)
- PDCD1 (programmed cell death 1)
- PIK3CA (phosphatidylinositol-4,5-bisphosphate 3-kinase catalytic subunit alpha)
- PMS2 (PMS1 homolog 2, mismatch repair system component)
- PRKCZ (protein kinase C zeta)
- PROX1 (prospero homeobox 1)
- RAG2 (recombination activating 2)
- SFRP1 (secreted frizzled related protein 1)
- SHMT1 (serine hydroxymethyltransferase 1)
- HLTF (helicase like transcription factor)
- SMS (spermine synthase)
- ADAM17 (ADAM metallopeptidase domain 17)
- TCF4 (transcription factor 4)
- TCF7L2 (transcription factor 7 like 2)
- TGFBR2 (transforming growth factor beta receptor 2)
- WNT5A (Wnt family member 5A)
- LEPQTL1 (Leptin, serum levels of)
- CXCR4 (C-X-C motif chemokine receptor 4)
- HMGA2 (high mobility group AT-hook 2)
- USP9X (ubiquitin specific peptidase 9 X-linked)
- SPHK1 (sphingosine kinase 1)
- ADIPOQ (adiponectin, C1Q and collagen domain containing)
- NTN1 (netrin 1)
- GADD45G (growth arrest and DNA damage inducible gamma)
- RASSF1 (Ras association domain family member 1)
- CRIPTOP6 (CRIPTO pseudogene 6)
- PART1 (prostate androgen-regulated transcript 1)
- GREM1 (gremlin 1, DAN family BMP antagonist)
- FBXW7 (F-box and WD repeat domain containing 7)
- CSGALNACT1 (chondroitin sulfate N-acetylgalactosaminyltransferase 1)
- SLC12A9 (solute carrier family 12 member 9)
- TIGAR (TP53 induced glycolysis regulatory phosphatase)
- USP28 (ubiquitin specific peptidase 28)
- GGNBP2 (gametogenetin binding protein 2)
- IL33 (interleukin 33)
- MSI2 (musashi RNA binding protein 2)
- MIR373 (microRNA 373)
- MUC5B (mucin 5B, oligomeric mucus/gel-forming)
- TMX2-CTNND1 (TMX2-CTNND1 readthrough (NMD candidate))
- MTCO2P12 (MT-CO2 pseudogene 12)
